Organism: Arabidopsis thaliana
Source: Gene Ontology annotations
Aspect: cellular component
Evidence codes: IBA biological aspect of ancestor; IDA direct assay; IEA electronic annotation; IPI physical interaction

Genes annotated directly (14):
- AT1G09060 (JmjC domain protein JMJ24): part of, IDA PMID:34270751
- AT1G11950 (Transcription factor jumonji (jmjC) domain-containing protein): part of, IDA PMID:34270751
- AT5G14530 (Transducin/WD40 repeat-like superfamily protein): part of, IBA
- ATX1: part of, IDA PMID:34270751; IBA; IEA
- ATX2 (trithorax-like protein 2): part of, IDA PMID:34270751; IBA; IEA
- B160 (protein B160): part of, IDA PMID:34270751
- RBL: part of, IEA; IBA
- SDG14 (SET domain protein 14): part of, IDA PMID:34270751; IBA; IEA
- SDG16 (SET domain protein 16): part of, IDA PMID:34270751; IBA; IEA
- SDG25 (SET domain protein 25): part of, IEA; IBA
- SDG29 (SET domain group 29): part of, IDA PMID:34270751; IBA; IEA
- TRO (TRAUCO): part of, IPI with RBL PMID:21423667; IEA; IBA
- WDR5a (Transducin/WD40 repeat-like superfamily protein): part of, IPI with RBL PMID:21423667; IBA
- WDR5b (Transducin/WD40 repeat-like superfamily protein): part of, IBA

GO term: Set1C/COMPASS complex
A conserved protein complex that catalyzes methylation of histone H3. In Saccharomyces the complex contains Shg1p, Sdc1p, Swd1p, Swd2p, Swd3p, Spp1p, Bre2p, and the trithorax-related Set1p; in mammals it contains the catalytic subunit (SETD1A or SETD1B), WDR5, WDR82, RBBP5, ASH2L/ASH2, CXXC1/CFP1, HCFC1 and DPY30.
Identifier: GO:0048188
Synonyms: COMPASS complex; Set1/COMPASS complex; Set1C
Parent terms: is a histone methyltransferase complex
